ZNF345 (zinc finger protein 345)
Homo sapiens, ChEA3, GTEx co-expression library

Content: the 300 genes whose expression follows the factor's most closely across GTEx samples

Co-expressed genes (300):
DIDO1 FAM76B ZFC3H1 ZNF577 ANKAR ASXL1 SORBS3 ARID2 CARF LAGE3 MLLT10 CCDC14 SRSF11 MBTD1 BTAF1 SENP6 ALG13 STARD9 ZMYM2 METTL3 NPHP3 CEP162 ZNF599 ZNF846 CEP44
CEP95 NUMA1 KHDC4 WSB2 CDK13 KIAA1328 DCAF5 DMTF1 ZNF736 ZBTB26 RBM5 BAZ2A WDR33 TTLL3 CREBZF WDR27 METTL17 ZBED5 TRIM33 SRRM1 PAWR PPP4R3A MTR ORC2 MDC1
IFT81 CDK5 ZNF266 KDM3A SZT2 NEMP1 ZMYM1 SETDB2 ZNF766 PNN RBL2 SF3B1 ZKSCAN8 PPP2CA LUC7L2 ZNF525 THBS3 CCDC146 SIN3A PFDN2 KANSL3 PPWD1 TPR POLG2 PROSER3
APOO PTPN21 MYO9A FARSA PDZD11 SNU13 PPP6R3 KANSL1L RYK LMBR1L ATP6V0C TAF13 DNAJC7 NACC1 CDAN1 VBP1 QRICH1 DORIP1 GABPB2 SUN1 NFRKB CENPC PAN3 ANKRD36 INO80E
GPATCH2 SIRPA CREBBP PRP4K AHSA2P TRUB2 SNRNP25 NKTR EIPR1 MBD1 LENG8-AS1 ZNF518A SREK1 SETDB1 ATP6V1D PHC3 NIPBL HNRNPH1 HDHD2 SF3A2 RNF38 COMMD9 TFPT DNAJC5 ZNF559
ZNF677 LARS2 U2SURP SNN C19orf44 ZNF384 ZNF136 GEMIN4 ARGLU1 BLOC1S2 ST7L USE1 ZRANB2 FDX2 H2AJ PHF3 MAML1 DENND6A POLI N4BP2L2 PIBF1 ZNF662 SUDS3 ZNF207 KBTBD11
PPP1R3F EP300 TRIM66 UBQLN2 ATF7 FNBP4 PAXBP1 METTL14 EID2 SRSF5 CACNG7 GATAD1 AP4M1 POLR1HASP RNF217 HCFC2 YTHDC2 ACCS SUMO3 NGRN SETD1B NUP160 NABP2 MAPT SF1
YWHAG YWHAE ACIN1 ZNF19 SS18 UBE2Q2P1 DVL3 ZNF563 DVL2 PIGX UNK CCDC66 NFATC4 PITPNC1 EIF4ENIF1 RNF187 SMIM13 ZKSCAN3 INTS3 NCEH1 ELF2 ZNF609 WDR90 RNF208 LINC01963
ALMS1 MTHFSD FUNDC1 SEMA6B DIS3L2 UHRF2 RAB39B TBP ATP6V0E2 BRINP1 GDF11 RBM25 ABHD14A CTNND2 KIF1A SMURF1 COA6 TSPAN7 KIAA0319 TASOR FAM76A IFT74 VPS13B GOLGA6L4 CDIP1
MCM9 PLEKHB2 TMEM198B ADNP EOLA2-DT ZDHHC1 GON4L DCST2 THAP6 NUDT3 LMTK3 MAP2K1 CASKIN1 FAIM2 ANKHD1 RUNDC3A ADAMTS9-AS2 TMEM132A PIGL TTC12 GTF3C2-AS1 ASTN1 TULP3 NDUFAF8 EFCAB13
FER TSSK3 ANAPC2 ARID4B PNPLA8 COPS9 MKS1 MRPL48 WBP2 NRCAM LINC00174 CCM2 CEND1 RTN3 TTC28 RCOR3 ATP13A2 OCIAD1 SPICE1 SENP7 RBBP6 PPP3R1 TUSC2 STOML1 ASPHD1
TTBK1 CENPBD2P ZMYM5 UROS ANKRD50 SELENOT AHCTF1 MIEN1 GNAO1 NF2 DENND4C PRPF3 KDM5A VPS13A FAM193B GPBP1L1 TMEM9B ZNF44 RPL32P3 PGBD5 RNF139-DT CTDSPL2 LENG8 CINP GSK3A
